Organism: Homo sapiens
Source: Enrichr library GO Biological Process 2026
Set type: genes annotated to a Gene Ontology biological process
Resource: http://www.geneontology.org/

Genes (38):
- ABCB10 (ATP binding cassette subfamily B member 10)
- ACVR1B (activin A receptor type 1B)
- ACVR2A (activin A receptor type 2A)
- ANKRD54 (ankyrin repeat domain 54)
- ARNT (aryl hydrocarbon receptor nuclear translocator)
- BRD1 (bromodomain containing 1)
- CSF3 (colony stimulating factor 3)
- ETS1 (ETS proto-oncogene 1, transcription factor)
- FAXDC2 (fatty acid hydroxylase domain containing 2)
- FES (FES proto-oncogene, tyrosine kinase)
- FOXO3 (forkhead box O3)
- GATA1 (GATA binding protein 1)
- GLUL (glutamate-ammonia ligase)
- HIF1A (hypoxia inducible factor 1 subunit alpha)
- HMGB2 (high mobility group box 2)
- HOXA5 (homeobox A5)
- HSPA1A (heat shock protein family A (Hsp70) member 1A)
- HSPA1B (heat shock protein family A (Hsp70) member 1B)
- INHBA (inhibin subunit beta A)
- MAPK11 (mitogen-activated protein kinase 11)
- MAPK14 (mitogen-activated protein kinase 14)
- MED1 (mediator complex subunit 1)
- MIMS2 (mitochondrial inner membrane structural 2)
- MTURN (maturin, neural progenitor differentiation regulator homolog)
- NCKAP1L (NCK associated protein 1 like)
- PITHD1 (PITH domain containing 1)
- PRKDC (protein kinase, DNA-activated, catalytic subunit)
- PRMT1 (protein arginine methyltransferase 1)
- RAB7B (RAB7B, member RAS oncogene family)
- RHEX (regulator of hemoglobinization and erythroid cell expansion)
- SCIN (scinderin)
- STAT1 (signal transducer and activator of transcription 1)
- STAT3 (signal transducer and activator of transcription 3)
- STAT5B (signal transducer and activator of transcription 5B)
- TAL1 (TAL bHLH transcription factor 1, erythroid differentiation factor)
- TESC (tescalcin)
- THPO (thrombopoietin)
- ZNF16 (zinc finger protein 16)

Set: Positive Regulation of Myeloid Cell Differentiation (GO:0045639)
